EBF2 (EBF transcription factor 2)
Homo sapiens, ChEA3 tissue library, upper GI

Content: genes co-expressed with the factor in samples of this tissue

Co-expressed genes (300):
AVPR2, OR51E1, S100Z, TMEM273, RP5-859I17.2, NPY5R, DPEP3, RNFT1P2, MTND4P31, GS1-304P7.1, NDUFA8P1, RP11-346C16.1, RP11-113K21.1, IGKV2-23, CTC-451A6.5, TRIM64EP, RP11-744K17.3, RP4-742C19.12, AGPS-DT, TRGV10, ZSWIM2, AC226119.4, AF228730.8, RPL31P56, ECM2,
NAT8B, RP11-142C4.4, REM1, RP3-426I6.2, AC007016.3, EMCN, RP11-301A5.2, RP11-578F21.9, AC004893.10, ROBO4, HIGD1B, GRIN2C, TDRD10, GIMAP7, RP11-111F5.2, RP11-4K3__A.3, RP11-810K23.7, OLFML2B, IGHV1OR15-1, RP11-294C11.4, RPS12P5, KLHL10, RP11-10L12.2, RP11-325E14.5, COX6CP13,
SLC5A4, TMEM240, PPIHP1, BRD7P4, RP11-447H19.3, OR5C1, RP11-719K4.3, PKD1L1, XXBAC-BPG181M17.5, NF1P12, RP11-568G11.4, FABP4, CTD-2647E9.1, GS1-44D20.1, RP11-554L12.2, MTCO1P14, KRTAP1-5, UPF3AP1, LIPN, SLC25A5P2, C4orf50, AL590763.16, RP11-613E4.5, RPL14P5, TMEM88,
TRBJ1-4, FKBP4P1, AK3P2, OSM, GZMH, IFNG, OIT3, RPS26P21, COX4I2, XXBAC-B562F10.12, MAGEA2, PDSS1P1, ITIH5, CXCR1, CBX1P3, RP13-492C18.1, ABCC9, GPR156, TNMD, HSPA8P19, RP11-288K12.1, ADGRF5, RP11-115A14.1, IGFBP7, ESM1,
MTND2P5, MTCO3P45, CYP2D7, KLRB1, TNFRSF4, BANF1P3, LRRC53, UACA, HNRNPFP1, TERT, CXCR2P1, AC108868.3, AC107982.4, RP11-546M4.1, RPS27P18, SNX25P1, RP11-544O24.2, MYH13, RPS12P2, RXRG, C1DP2, NLRP5, SEPTIN14P12, RP11-215A19.2, CT45A11P,
TCEAL6, APOD, CALM2P2, NID2, RP4-612B18.1, KCNJ8, RWDD4P1, CACNA2D4, SNTB2, CBX3P1, PCOTH, TNFSF13B, AC007568.1, FILIP1L, RP11-680G24.4, DIPK2B, CETP, GAPDHP37, OR13I1P, MYL6P1, AC012497.2, KRT8P11, LINC02572, ACKR1, ENPEP,
RASIP1, THBS4, SMYD1, ESAM, KCNJ2, RAMP3, RAMP2, PPP1R26P1, RP11-587D21.1, ADRA2B, CCL14, RRM2P2, CD1C, MT1L, RP11-34H11.6, ARHGDIB, HMGB3P14, CD52, MGP, IFITM8P, ERICH4, ANAPC15, CST7, ZBTB12, GJE1,
TACR2, RPS10P3, NCALD, PALM2AKAP2, EIF2S2P3, RP11-242D8.3, RAB12, ECSCR, RLIMP2, LPL, MCAM, RP11-428I12.1, ASB5, ELL2P2, RP11-78H18.2, RP11-756G12.1, P2RY13, GLP2R, CCDC3, APLNR, QRFP, CDH22, OR7E16P, CLDN5, IL32,
RP11-395L14.17, MTND2P21, RP11-73E6.2, PPIAP1, MMD, SAP18P3, ARHGAP29, HMGN1P13, NPM1P9, RP11-203I16.7, RASSF3, RP1-52D1.1, PAOX, EEF1A1P33, RP3-364H10.1, DNAJB5P1, TSPAN11, DDX3P2, MTND2P33, EEF1A1P6, FGF23, IQCB2P, SETP21, CASP12, IGKV2D-23,
TMEM215, CXCL13, BLM, XRCC6P1, PPP1R14A, ICE2, RP11-60E8.4, MTND3P25, PSG2, BMX, RP4-570O12.2, TRPC4, GEM, RP11-235D19.4, MTND2P16, GZMB, MTND6P10, OR6C5P, SEPTIN4, FAM8A2P, RP11-467J12.2, NKG7, MTCO1P51, RP11-1396O13.13, RBPMS2,
XCL2, FBXL13, MCRIP2P2, PI16, ZNF154, RPL12P47, BGN, ENG, PALMD, RPL3P5, RP11-487E1.2, C7, CH507-42P11.1, ADRA1D, GUCY1A1, DCAF8L1, RP11-829H16.1, RPL14P1, CDON, RP3-340B19.5, RP11-517P14.7, DUSP2, SINHCAFP2, COL4A1, RSPO4,
RPSAP75, RP11-162P23.2, GMFG, RP11-397E7.1, DEFB106A, RPS15AP12, RP11-696L21.2, CLIC5, FERMT2, CLCNKB, RP11-694I15.7, RPS26P35, FMO11P, CDH5, CAVIN3, CHRDL2, A2M, CD34, HMHB1, ICAM2, FAM209B, EIF3KP1, PRF1, GBP5, MEOX2
